Gene list: TG(20:3(5Z,8Z,11Z)/22:2(13Z,16Z)/22:5(7Z,10Z,13Z,16Z,19Z))
Species: Homo sapiens
Database: Harmonizome dataset HMDB Metabolites of Enzymes
Link: http://www.hmdb.ca/metabolites/HMDB51244
Set type: metabolite
Association: protein-metabolite associations by manual literature curation
Measurement: association by literature curation

Genes (34):
APOB, CEL, APOE, MOGAT2, MTTP, LIPG, LIPA, SLC27A1, PNLIPRP2, P4HB, PLB1, PNPLA3, CD36, PNPLA4, CPT1B, APOA4, PNLIP, CPT2, DGAT2, LIPE, CES1, MGLL, CETP, DGAT1, APOA1,
LIPC, APOA5, LIPF, APOC3, LPL, CPT1A, MOGAT3, PNLIPRP1, MOGAT1
